# regulation of smoothened signaling pathway

Organism: Danio rerio
Source: FishEnrichr library Phenotype GeneRIF Predicted zscore
Set type: genes predicted for the term from their co-expression with genes already linked to it

Genes (89):
yap1 wnt11 hdac1 etv5b ybx1 dkc1 sox2 frem1b ror2 rac1a cdh2 metap2b stm ssrp1a snai1a wnt5b fbl cyp26a1 snu13b lfng cldnk igf2bp1 ewsr1a fgfr1a id1
lamb1a cyp2aa9 gspt1l dvl2 sox11a greb1 fzd7b meox1 selenoh elavl1a rarab sae1 gar1 panx1a lama1 sox3 zeb1b her1 dcbld2 tp53 alcamb cdx4 gpc4 celf1 sfrp1a
her8a nog1 amotl2a apela wls ddx39ab rbmx dld epha4a ppp1r14aa notch3 hes3 ryk ptch2 vangl2 col18a1a cdkn1ca hcfc1a akap12b zeb2a tbx16 nucleolin actl6a ccnd1 smarca4a
etv4 arf1 bms1 ajuba pard6gb cemip2 cxcl12b ezh2 olig4 jam2a fzd7a nkx6-2 cers2b foxi1
